Organism: Homo sapiens
Source: ENCODE eCLIP, as collected in the RBP Gene Set Collection v1.0
Content: genes whose RNA carries reproducible eCLIP peaks of the protein in the named cell line

Bound RNAs (1411):
A1CF AAMP AARS1 AATF ABAT ABCD3 ABCF1 ABCF3 ABHD14A-ACY1 ACAA1 ACAA2 ACACA ACADS ACADSB ACADVL ACAT2 ACIN1 ACLY ACO1 ACO2 ACOT13 ACOT7 ACOX1 ACSF2 ACSL3
ACSL4 ACSS2 ACSS3 ACTB ACTN1 ACTN4 ACTR2 ACTR3 ACY1 ADAR ADD1 ADH4 ADH5 ADH6 ADISSP ADK ADNP ADRM1 ADSL AEN AFF4 AFG3L2 AGAP3 AGPS AHCY
AHCYL1 AHNAK AHSA1 AK3 AKAP1 AKAP12 AKR1A1 AKR1B1 AKR1C1 AKR1C2 AKR1C3 ALB ALDH16A1 ALDH18A1 ALDH1A1 ALDH1B1 ALDH2 ALDH3A2 ALDH4A1 ALDH6A1 ALDH7A1 ALDOA ALDOC ALYREF AMBP
AMBRA1 ANAPC5 ANKHD1 ANKHD1-EIF4EBP3 ANKLE2 ANKRD17 ANKS4B ANP32A ANXA4 ANXA5 ANXA6 ANXA7 AP1G1 AP2B1 AP2M1 AP3B1 AP3D1 APEH APEX1 APLP2 APOA1 APOE APOLD1 ARAP1 ARCN1
ARF1 ARFGEF2 ARHGAP18 ARHGDIA ARHGEF1 ARHGEF40 ARID1A ARID1B ARID3A ARL2 ARL2-SNX15 ARL6IP1 ASH2L ASMER1 ASPSCR1 ASXL1 ATAD2 ATF6 ATF6B ATIC ATL2 ATP1B1 ATP5F1A ATP5F1B ATP5F1C
ATP5MC3 ATP5PO ATP6V1A ATP7B ATXN10 BAG6 BAZ1B BAZ2A BCAP31 BCAR1 BCAT1 BCOR BHLHE40 BIRC6 BLTP2 BNIP3L BOD1L1 BPHL BRD3 BRD4 BTF3 BUB3 BUD23 BZW1 C1orf115
C1QBP C2orf72 CABIN1 CALM2 CALM3 CALR CAND1 CANX CAP1 CAPN1 CAPNS1 CAPRIN1 CAPZB CARD10 CASC3 CAT CBX8 CCAR2 CCDC86 CCNA2 CCNB1 CCND1 CCT2 CCT3 CCT4
CCT5 CCT6A CCT7 CCT8 CD63 CDC123 CDC27 CDC37 CDC42 CDK12 CDK4 CDR2 CENPB CENPF CEP250 CERS2 CFL1 CHCHD2 CHD4 CHD6 CHD7 CHD8 CHERP CHKA CIAO1
CIAPIN1 CIDEB CITED2 CKAP2 CKAP4 CKAP5 CKB CLASP1 CLIC1 CLIC4 CLIP2 CLPX CLTC CLUH CMTR1 CNBP CNDP2 CNN2 CNN3 CNOT1 CNOT12 CNOT3 CNP COASY COG2
COG4 COG8 COMT COPA COPB1 COPB2 COPE COPG1 COPS6 COPZ1 COQ8A CORO1C COX15 COX4I1 COX5A COX5B CPE CPNE1 CPPED1 CPS1 CPSF1 CPSF2 CRAT CREB3L2 CRK
CRNKL1 CRYZ CS CSDE1 CSE1L CSNK2A1 CSNK2B CSTF1 CTCF CTNNA1 CTNNB1 CTNNBL1 CTNND1 CUL4A CUL7 CUTA CYB5A CYB5B CYB5R3 CYFIP1 CYP27A1 DAB2IP DARS1 DAXX DBN1
DCAF7 DCTN1 DCTN2 DCTN5 DCXR DDAH1 DDB1 DDC DDOST DDRGK1 DDX1 DDX17 DDX18 DDX21 DDX23 DDX24 DDX27 DDX3X DDX46 DDX47 DDX54 DEK DHRS2 DHX15 DHX30
DHX8 DHX9 DIAPH1 DICER1 DIP2B DKC1 DLAT DLC1 DLD DLST DNAJA1 DNAJA2 DNAJA3 DNAJB1 DNAJB11 DNAJB6 DNAJC8 DNM2 DNMT1 DNMT3A DNPEP DNTTIP1 DPP3 DPYSL2 DRG1
DSG2 DSP DST DUSP9 DYNC1H1 DYNC1LI2 DYNLL2 EARS2 EBNA1BP2 ECH1 ECHDC1 ECI1 ECI2 ECPAS EDARADD EDC4 EEF1A1 EEF1D EEF1G EEF2K EFNA1 EFTUD2 EHBP1 EHHADH EHMT2
EIF2AK2 EIF2B4 EIF2B5 EIF2S3 EIF3A EIF3B EIF3C EIF3D EIF3G EIF3I EIF3K EIF3L EIF3M EIF4A1 EIF4A2 EIF4A3 EIF4G1 EIF4G2 EIF4G3 EIF4H EIF5 EIF5A EIF5B EIF6 ELAC2
ELAVL1 ELP1 ELP2 EML4 ENC1 ENO1 ENO1P1 EP300 EPAS1 EPHA2 EPPK1 EPRS1 EPS15L1 ERAL1 ERBB2 ERBB3 ERCC2 ERH ESD ESPN ESYT1 ETF1 ETFA ETFB ETNK1
ETS2 ETV5 EWSR1 EXOC7 EZR FABP1 FADS1 FADS2 FAH FAM162A FARSA FARSB FASN FASTKD2 FASTKD4 FASTKD5 FBL FBXO2 FBXO21 FBXO22 FDFT1 FDPS FDXR FH FKBP4
FLII FLNA FLNB FLOT1 FMO5 FN3K FNDC3A FNDC3B FOCAD FTCD FTO FTSJ3 FUBP1 FUBP3 FUS G3BP1 G3BP2 G6PD GABBR1 GADD45GIP1 GAK GALE GALK1 GALM GALNT2
GANAB GAPDH GAPDHP35 GARS1 GART GATB GBE1 GBF1 GCN1 GDI2 GEMIN4 GEMIN5 GFM1 GFPT1 GGA2 GHITM GJB1 GLDC GLOD4 GLRX3 GLS GLUD1 GLUD2 GLUL GLYR1
GMDS GMNN GMPR2 GMPS GNAI3 GNAS GNB2 GNE GNL1 GNL3 GOLGA2 GORASP2 GOT1 GOT2 GPI GPS1 GPT2 GPX4 GRB2 GRB7 GREB1 GRHPR GRSF1 GSPT1 GSR
GSTM3 GSTO1 GTF2F1 GTF3C1 GTF3C2 GTPBP1 H1-0 H1-10 H1-2 H1-4 H1-5 H2AC13 H2AC14 H2AC17 H2AC7 H2AC8 H2BC17 H2BC4 H2BC5 H2BC9 H3-3B H3C10 H3C12 H3C2 H3C4
H4C3 HACD3 HADHA HADHB HAPSTR1 HBS1L HCFC1 HDAC1 HDAC2 HDAC5 HDGF HDGFL2 HDLBP HEATR1 HECTD1 HELZ HGS HHEX HIF1A HINT1 HK2 HMGCR HMGCS1 HMOX1 HNF1A
HNF4A HNMT HNRNPA0 HNRNPA1 HNRNPA2B1 HNRNPA3 HNRNPAB HNRNPC HNRNPD HNRNPDL HNRNPF HNRNPH2 HNRNPH3 HNRNPK HNRNPL HNRNPM HNRNPR HNRNPU HNRNPUL1 HNRNPUL2 HNRNPUL2-BSCL2 HOOK2 HPD HSD17B4 HSP90AA1
HSP90AB1 HSPA4 HSPA8 HSPA9 HSPD1 HTT HUWE1 HYOU1 IARS1 IARS2 IDH1 IDH2 IDH3B IER3 IGF2BP1 IGF2BP3 IGF2R IL32 ILF2 ILK IMMT IMP4 IMPDH2 INF2 INTS14
IPO4 IPO5 IPO7 IPO9 IQGAP1 IQGAP2 IRS1 IST1 ISYNA1 ITPR2 ITPR3 JAK1 JPT2 JUP KANK1 KARS1 KDM1A KDM2A KDM3A KDM3B KDM4B KDM5B KDM5C KEAP1 KHDRBS1
KHK KHNYN KHSRP KIF1B KIF1C KIF22 KIFC1 KLC1 KLC4 KMT2A KMT2D KPNA2 KPNA6 KPNB1 KRT18 KRT19 KRT8 KTN1 LANCL1 LAP3 LAPTM4A LARP1 LARP4 LAS1L LASP1
LBR LDHA LDHAP3 LDHAP4 LDHAP5 LDHAP7 LEMD3 LETM1 LIG3 LIN7C LINC03036 LMNA LMNB1 LMNB2 LMO7 LONP1 LRBA LRPPRC LRRC41 LRRC47 LRRC59 LSM14A LTV1 LZTS3 MACF1
MACROH2A1 MADD MAGED1 MAGED2 MAMDC4 MAN1A1 MAP2K1 MAP2K3 MAP3K1 MAP4 MAP4K4 MAPK1 MAPK14 MAPRE1 MARCKS MARCKSL1 MARS1 MAT1A MAT2B MATR3 MBNL3 MCCC2 MCF2L MCM2 MCM3
MCM3AP MCM4 MCM5 MCM7 MDC1 MDH1 MDH2 MED1 MED12 MED24 METAP1 METAP2 MFN2 MIA2 MICU1 MIDEAS MINK1 MIR21 MIR4721 MIR4761 MIR7703 MKI67 MKRN1 MLF2 MMUT
MORC2 MORF4L1 MOV10 MPHOSPH10 MPI MRFAP1 MRPL12 MRPL13 MRPL2 MRPL28 MRPL38 MRPL44 MRPL46 MRPS18A MRPS27 MRPS28 MRPS35 MSH6 MTCH1 MTCH2 MTDH MTHFD1 MTR MVP MYBBP1A
MYC MYCBP2 MYD88 MYDGF MYH10 MYH9 MYL12A MYL12B MYL6 MYL6B MYLK MYO1B MYO1C N4BP1 NAB2 NADK2 NAE1 NANS NAP1L4 NARS1 NASP NAT10 NBAS NBR1 NCAPD2
NCKAP1 NCOA3 NCOA4 NCOR1 NDUFA13 NDUFA6 NDUFA9 NDUFB4 NDUFB6 NDUFB7 NDUFB9 NDUFC2 NDUFC2-KCTD14 NDUFS1 NDUFS2 NDUFS3 NDUFS5 NDUFV1 NEDD4L NEDD9 NELFCD NELFE NET1 NEU1 NFIL3
NGDN NHERF1 NHSL1 NIPSNAP1 NISCH NME1 NME1-NME2 NME2 NMT1 NOC2L NOLC1 NONO NOP9 NPEPPS NPLOC4 NQO1 NR0B2 NRBP1 NRIP1 NSDHL NSFL1C NUCLEOLIN NUDC NUDT21 NUDT5
NUFIP2 NUMA1 NUMB NUP153 NUP155 NUP160 NUP188 NUP205 NUP93 NUP98 NXF1 OAT OBSL1 OGA OGFOD1 OGFR OS9 OSBP OTUB1 OXA1L PA2G4 PABPC1 PACSIN2 PAF1 PAH
PAICS PAK2 PAPSS1 PARK7 PARN PARP1 PBRM1 PC PCBP1 PCCB PCK1 PCK2 PCMT1 PCNA PDCD11 PDCD4 PDCD6IP PDHA1 PDHB PDIA3 PDIA4 PDLIM1 PDPR PDXDC1 PDXK
PEBP1 PEG10 PEG3 PELP1 PEPD PES1 PEX14 PEX19 PFKL PGAM1 PGD PGK1 PGM1 PGM3 PGRMC1 PHB1 PHB2 PHF10 PHF14 PHGDH PHKB PHPT1 PHRF1 PHYH PHYHIPL
PI4KA PIH1D1 PIP4K2B PIPOX PKM PLCG1 PLD1 PLEC PLIN2 PLIN3 PLK1 PLRG1 PLS3 PMF1 PMF1-BGLAP PMPCA PNPLA6 PNPO PNRC1 POLDIP3 POLR1A POLR1B POLR2A POLR2B POLR2C
POLR3A POLRMT POMP POR PPA1 PPIG PPM1G PPME1 PPP1CA PPP1CB PPP2CA PPP2R1A PPP2R5D PPP4C PPP5C PPP6R1 PPRC1 PQBP1 PRDX1 PRDX2 PRDX3 PRDX6 PRKAA1 PRKAR1A PRKCA
PRKCSH PRKDC PRMT1 PRMT2IP PRMT5 PRPF19 PRPF6 PRPF8 PRPSAP1 PRRC1 PRRC2A PRRC2B PRRC2C PSAT1 PSMA2 PSMA3 PSMA4 PSMA5 PSMA6 PSMA7 PSMB1 PSMB2 PSMB3 PSMB4 PSMB5
PSMB6 PSMB7 PSMC2 PSMC3 PSMC4 PSMC5 PSMD1 PSMD11 PSMD12 PSMD13 PSMD14 PSMD2 PSMD3 PSMD4 PSMD7 PSMD8 PSME1 PSME2 PSME3 PSME4 PSMF1 PTBP1 PTCD3 PTMA PTMS
PTOV1 PTPA PTPN1 PTPN23 PTPRF PTPRK PTTG1IP PUF60 PUM1 PYCR1 PYGB PYGL QARS1 QPRT RAB11A RAB14 RAB3GAP1 RAB3GAP2 RAB5C RAB5IF RAB7A RAD23B RAE1 RALGAPA2 RALY
RANBP1 RANBP2 RANGAP1 RAPGEF6 RARS1 RBBP4 RBBP7 RBM25 RBMS1 RC3H1 RCC1 RCC2 RELA RERE RFC1 RHOA RHOC RHPN2 RNF181 RNF187 RNF213 RNF40 RNH1 RNPEP ROBO1
RPA1 RPAP1 RPL10 RPL11 RPL18 RPL24 RPL4 RPLP0 RPN1 RPS16 RPS19 RPS20 RPS25 RPS26 RPS4Y1 RPS5 RPS6KA3 RPS8 RPS9 RRAGA RRBP1 RREB1 RRM1 RRN3 RRP12
RRP1B RRP7A RSKR RSL1D1 RTCB RTF2 RTN4 RTRAF RUSF1 RUVBL1 RUVBL2 SACK1D SAE1 SAFB SAMD1 SARDH SARS1 SART1 SART3 SCAF11 SCAF4 SCAND1 SCCPDH SCP2 SCRN1
SDE2 SDHA SEC13 SEC16A SEC23A SEC23B SEC23IP SEC24D SEC31A SEC61G SEC62 SEM1 SENP3-EIF4A1 SEPTIN2 SEPTIN9 SERPINF1 SETBP1-DT SETD2 SF1 SF3A1 SF3A3 SF3B1 SF3B2 SF3B3 SF3B4
SFPQ SH3BP4 SH3GL1 SH3PXD2A SHMT2 SIK2 SIN3A SKIC2 SLC25A1 SLC25A13 SLC25A3 SLC31A1 SLC39A7 SLC3A2 SMAD2 SMARCA1 SMARCA5 SMARCB1 SMARCC1 SMC1A SMCHD1 SMG8 SMIM26 SMPD4 SMU1
SMYD5 SND1 SNRNP200 SNRNP40 SNRPB SNRPB2 SNRPC SNRPN SNTB1 SNU13 SNURF SNX1 SNX17 SOD1 SON SORBS3 SORD SOX12 SOX9 SP1 SP5 SPAG7 SPDYA SPEN SPG7
SPTAN1 SPTBN1 SQSTM1 SRC SRCAP SREBF2 SRP54 SRP68 SRPK1 SRPRA SRRT SRSF4 SSB SSRP1 ST13 ST6GAL1 STARD10 STARD7 STAT1 STAT3 STAT6 STAU1 STIP1 STK11IP STK24
STMN1 STOML2 STRAP STRN3 SUB1 SUCLA2 SUCLG1 SULT1A1 SULT2A1 SUPT16H SUPT4H1 SUPT5H SUPT6H SURF4 SYMPK SYNCRIP TACC2 TAF15 TALDO1 TARDBP TARS1 TBC1D4 TBC1D5 TBC1D9B TCAF1
TCEA3 TCEAL4 TCOF1 TCP1 TEAD4 TERF2IP TEX10 TF TFRC TGIF2-RAB5IF TGM2 THRAP3 TIMM23 TIMM50 TJP2 TKFC TKT TLN1 TM9SF3 TMBIM6 TMED10 TMED9 TMEM214 TMEM59 TMEM9
TNFRSF10B TNPO1 TNRC18 TNRC6B TNS3 TOM1 TOMM34 TOP2A TOX4 TPI1 TPI1P1 TPM3 TPM4 TPR TPX2 TRA2B TRAP1 TRIB1 TRIM24 TRIM25 TRIM28 TRIM44 TRIM47 TRIM71 TRIP10
TRIP12 TRIR TRPC4AP TRPV2 TRRAP TSEN34 TSG101 TSPYL1 TSR1 TTC38 TTI1 TTR TUBA1A TUBA1B TUBA1C TUBB TUBB3 TUBB4B TUFM TWF2 TXLNA TXN TXNRD1 TYMS U2AF2
U2SURP UBA1 UBAP2L UBB UBC UBD UBE2I UBE2O UBE2Q1 UBE2Z UBE4A UBFD1 UBOX5 UBQLN1 UBR4 UBR5 UBTF UBXN4 UFL1 UGDH UGP2 UHRF1 UMPS UNC45A UNG
UPF1 UQCRC1 UQCRC2 UQCRFS1 URB1 UROD USO1 USP10 USP11 USP14 USP19 USP22 USP39 USP7 USP9X UTP18 UTP6 UTRN VAMP8 VAPA VARS1 VARS2 VASP VAT1 VCL
VCP VDAC1 VIL1 VMP1 VPS11 VPS13C VPS25 VPS33A VPS35 VTA1 WARS1 WBP2 WDR1 WDR12 WDR3 WDR33 WDR36 WDR46 WDR6 WDR74 WDR75 WFS1 WNK1 WNK2 WRNIP1
WWP2 XBP1 XPO5 XRCC5 XRCC6 XRN2 YAP1 YARS1 YEATS2 YIF1A YIPF3 YIPF5 YLPM1 YME1L1 YTHDC1 YTHDF3 YWHAB YWHAE YWHAG YWHAQ ZC3H13 ZC3H15 ZC3H18 ZC3H4 ZCCHC3
ZFHX3 ZFR ZFX ZHX2 ZIM2 ZMYM3 ZNF106 ZNF217 ZNF318 ZNF787 ZSWIM8

RNA-binding protein and cell line: G3BP1 HepG2
